# ASPERLICIN

Organism: Homo sapiens
Source: Probes & Drugs

Targets (19):
- GABRQ (gamma-aminobutyric acid type A receptor subunit theta): biochemical pActivity 4.3
- GABRA3 (gamma-aminobutyric acid type A receptor subunit alpha3): biochemical pActivity 4.3
- GABRA1 (gamma-aminobutyric acid type A receptor subunit alpha1): biochemical pActivity 4.3
- CCKAR (cholecystokinin A receptor): biochemical pActivity 5.85
- GABRD (gamma-aminobutyric acid type A receptor subunit delta): biochemical pActivity 4.3
- GABRG2 (gamma-aminobutyric acid type A receptor subunit gamma2): biochemical pActivity 4.3
- GABRA2 (gamma-aminobutyric acid type A receptor subunit alpha2): biochemical pActivity 4.3
- GABRE (gamma-aminobutyric acid type A receptor subunit epsilon): biochemical pActivity 4.3
- GABRA5 (gamma-aminobutyric acid type A receptor subunit alpha5): biochemical pActivity 4.3
- GABRP (gamma-aminobutyric acid type A receptor subunit pi): biochemical pActivity 4.3
- GABRB2 (gamma-aminobutyric acid type A receptor subunit beta2): biochemical pActivity 4.3
- GABRA4 (gamma-aminobutyric acid type A receptor subunit alpha4): biochemical pActivity 4.3
- GABRB3 (gamma-aminobutyric acid type A receptor subunit beta3): biochemical pActivity 4.3
- CCK (cholecystokinin): biochemical pActivity 5.85
- GABRA6 (gamma-aminobutyric acid type A receptor subunit alpha6): biochemical pActivity 4.3
- GABRG1 (gamma-aminobutyric acid type A receptor subunit gamma1): biochemical pActivity 4.3
- GABRB1 (gamma-aminobutyric acid type A receptor subunit beta1): biochemical pActivity 4.3
- GABRG3 (gamma-aminobutyric acid type A receptor subunit gamma3): biochemical pActivity 4.3
- CCKBR (cholecystokinin B receptor): biochemical pActivity 5.85
